# immunodeficiency 107

Organism: Rattus norvegicus
Source: Rat Genome Database disease ontology annotations
Evidence codes: ISO sequence orthology

A primary immunodeficiency disease that is characterized by the development of invasive and severe life-threatening infections with S. aureus affecting the skin and/or lungs and that has material basis in heterozygous mutation in the OTULIN gene on chromosome 5p15.

Genes annotated directly (1):
- Otulin (OTU deubiquitinase with linear linkage specificity): ISO from OMIM; ISO from ClinVar PMID:35587511

Identifier: DOID:0061076
Synonyms: IMD107
Parent terms: is a autosomal dominant disease; is a primary immunodeficiency disease; is a lung disease; is a Staphylococcal Infections
